abnormal blastocyst formation
Mus musculus, Mouse Genome Informatics, Mammalian Phenotype annotations of single-gene genotypes

atypical formation of a blastocyst from a solid ball of cells known as a morula, including anomalies in the formation of a fluid-filled cavity (blastocoele) and/or initiation of inner cell mass and trophectoderm differentiation

Identifier: MP:0012128
Synonyms: abnormal blastulation
Parent terms: is a abnormal preimplantation embryo development
Child terms with annotated genes: failure of blastocyst formation (25)

Genes whose perturbation gives this phenotype (9):
- Mmachc (methylmalonic aciduria cblC type, with homocystinuria): Mmachc<Gt(AZ0348)Wtsi>/Mmachc<Gt(AZ0348)Wtsi> PMID:24889031
- Dux (double homeobox): Dux<em1Ditr>/Dux<em1Ditr> PMID:31806660
- H3c7 (H3 clustered histone 7): Hist1<tm1Sis>/Hist1<tm1Sis> PMID:24506885
- Srcap (Snf2-related CREBBP activator protein): Srcap<em2Zfa>/Srcap<em2Zfa> PMID:32449550
- Uba3 (ubiquitin-like modifier activating enzyme 3): Uba3<tm1Tchi>/Uba3<tm1Tchi> PMID:11696557
- Rbbp4 (retinoblastoma binding protein 4, chromatin remodeling factor): Rbbp4<em1(IMPC)Mbp>/Rbbp4<em1(IMPC)Mbp> PMID:32285100
- Nlrp2 (NLR family, pyrin domain containing 2): Nlrp2<tm1.2Itl>/Nlrp2<tm1.2Itl> PMID:27881734
- Ruvbl1 (RuvB-like AAA ATPase 1): Ruvbl1<tm1.2Oxbk>/Ruvbl1<tm1.2Oxbk> PMID:22371176
- Exosc10 (exosome component 10): Exosc10<em1Dean>/Exosc10<em1Dean> PMID:32313933

Further genes annotated to more specific terms (25):
Aatf, Brf1, Dhx37, Eif5b, Ltv1, Mybbp1a, Nsl1, Orc6, Polr1a, Polr1d, Pomt2, Pop5, Prpf4b, Ranbp2, Rmp64, Sars1, Snapc2, Srfbp1, Srsf3, Taf1a, Ticrr, Tmx2, Usp36, Zfp407, Zfp622
